Gene list: MP_INTERPARIETAL_BONE_HYPOPLASIA
Species: Mus musculus
Database: MSigDB 2026.2.Mm, Mammalian Phenotype Ontology
Description: decrease in the number of normal cells in normal arrangement in the interparietal bone, typically resulting in decreased size
Exact source: MP:0004385

Members (5):
Gja1 Runx2 Sc5d Tbx1 Wdr19
